# Subiculum, ventral part

Organism: Mus musculus (genes given as human orthologs)
Source: Harmonizome dataset Allen Brain Atlas Adult Mouse Brain Tissue Gene Expression Profiles
Set type: tissue
Association: gene-tissue associations by differential expression of gene across tissues
Measurement: gene expression by in situ hybridization

High expression (333):
DIO3, YWHAB, PARM1, GRP, PDE11A, CHRD, EGLN3, GPR161, STK38, COBLL1, SLC8A1, MDP1, MMP16, ENTREP2, CCN3, GINS3, TSPAN13, PCSK5, XPOT, MED24, SERTM1, AFG3L2, SLC9A2, STKLD1, AGBL4,
TRPC4, IRX6, NOTUM, CPE, RPL22, BMAL2, MYADM, ROGDI, HNRNPK, SSBP2, HSH2D, TXNDC15, ZFP90, ATP5MK, AP3B2, UIMC1, MAPK8, GMPR2, FBF1, CTSG, MAPK7, FIBCD1, PTGES3L, CPT1C, GPKOW,
DDX25, TCEAL5, ASH1L, KIF23, GPN1, CHL1, NPR3, L3MBTL3, GOSR1, ANKEF1, ATP6V1G2, SAMD7, KNSTRN, FEM1A, ZXDC, AASDH, GMPPB, TLE3, TRPV6, CPSF6, RSPO2, DEPDC1B, SOCS2, DARS1, STOM,
MYCT1, POLA2, WARS2, PTPRG, IP6K1, PRPF39, DDX54, MAPK14, OCRL, PODN, NDEL1, A1CF, WDR13, PGAM5, RPH3AL, TEX10, TMEM247, JAZF1, THRA, ARHGEF28, ORC2, DPCD, RAB26, PLPBP, LACC1,
DR1, ABCE1, IFT22, PXDN, NCBP1, MZB1, JPH4, NPPC, UBXN2B, DIMT1, ZNF648, MRPL55, C8orf34, DCN, SLC4A10, CRIM1, FAM149B1, SLC1A1, ZNF706, PCDH19, IFT38, VPS26A, KHDRBS3, KSR1, AK4,
CHCHD6, ALOX12B, RITA1, FETUB, SLC10A7, IPO11, SLIT3, TNRC6C, MRPL40, NXNL1, NXPH3, FOXN2, EIF3G, PPP4R3B, SLC9A4, AMMECR1L, CYB5R1, GTF2F1, FLAD1, XRCC6, LIPN, C12orf57, APEX1, CDRT4, ST3GAL1,
GRIA1, CALN1, ABCA8, API5, TFDP1, MATR3, RAP2A, SLC25A36, SNX5, HOXB3, TNNT3, KPNA3, OR13C8, ANXA7, NKAP, CYP8B1, TRPM8, GALNT9, HEBP1, ZC3H14, SLC24A3, CCDC148, CCDC169, ADGRA1, VIPAS39,
BNIP1, RBM10, ANKZF1, ELK1, GPR21, PTPDC1, GRK3, SNRNP27, DPAGT1, SUGCT, ESYT2, SDHB, SLC4A7, ZNF593, CNEP1R1, FANCG, DDAH2, ZRANB3, SRP14, LMBRD2, EDAR, GPSM3, NFKBIZ, NKAIN2, FANCD2,
PDE4A, LYSMD4, LOC100130301, SH3GL2, TIPE3, CD68, CD47, SLC34A3, CDH20, CD40, LAG3, RFC2, CERS3, PSPH, TBCCD1, YKT6, NFU1, FEZF2, EIF2AK3, GMIP, MMADHC, GCFC2, CHRNA5, GLIS1, C1orf116,
PITX1, ZNF236, FBXL6, FOSL2, SLTM, PODNL1, LARS1, NDST3, NUCKS1, SLC52A2, POLE4, CLCN2, CLDN9, HNRNPUL2, KCTD6, CBR4, B3GALT2, NUB1, SHTN1, ZHX3, FOXG1, ILF2, ATP5PD, CASP7, PFKFB4,
PPP1R17, UNC5A, DOCK4, RPL19, ZNF226, GPR176, TBC1D19, ARTN, NTRK3, GAPDHS, ZNF280B, NGF, NSG2, TVP23B, FBLN2, SKAP2, UBIAD1, C6orf141, LRRIQ1, ZP1, RIPOR2, PIM2, NRP1, NBEA, TBX20,
DHDH, ACVR2A, CPS1, NMD3, EXTL1, COL20A1, RAB28, SLC2A9, TMA7, RGS3, SH3RF1, LLGL2, VSTM2B, PPP1R15B, DGKG, LRRC32, SNX12, MACC1, CCDC39, LNX2, RASAL1, ZNF260, SIGLEC10, ZDHHC6, PRKRIP1,
ETV1, KRI1, C11orf97, EFR3A, PSMD3, RTF2, TMEM74, LHFPL1, LYAR, APH1A, MYO9B, CREB3L4, PDE1A, POMK, TUT7, DDHD2, SORBS1, GRHL1, SLC2A10, WDSUB1, CSRNP2, MDFIC, CPSF4, SYT17, ZBTB33,
CPNE2, HNRNPC, PTH2R, RCHY1, P4HA2, GNG10, CHMP1A, GALNT14

Low expression (444):
FERMT3, CTNNAL1, OTOP3, KYAT1, WDFY4, MRGPRG, GEMIN6, ZIC5, ANGPT4, FXYD4, SLCO1B3, OXLD1, FREY1, OR3A3, NINJ2, ENDOG, LOC101929327, CDKN3, KLRG2, LIPF, GLB1L, HMGCLL1, SETD7, MAVS, LRRC10B,
CASQ2, PLAAT1, GIMAP1-GIMAP5, OR10A2, SLA2, TMC7, PLBD2, PADI2, CHRNE, SCN10A, TTC36, CAVIN4, KLHL25, FPR2, PLD5, SLC23A2, UGT1A4, ARRDC5, CYTH4, MEFV, IMPDH1, OR1M1, MTUS2, STRA13, PPY,
ZNF205, TJP3, PPP2R1A, ZSCAN29, SLC25A25, DHRS13, ZSWIM5, ITGAV, DOCK11, PAPPA, IMMP2L, ANXA5, PDYN, ITGAX, GLRA1, BEAN1, GTPBP10, SPATC1L, CCDC47, CD14, SREBF1, TTK, C5orf46, GRID2IP, CEP164,
CEBPG, SACK1E, KIF17, EVA1A, EPAS1, PATE2, MCPH1, SLC6A19, TSSK1B, SLC30A10, HERPUD1, ENPEP, TAS2R16, AIF1, SHOC1, EGR4, STK36, OR52H1, MBIP, HGS, SLC8A3, PRND, GLRA4, ANKFN1, CLDN22,
ANO6, ZP3, HAUS1, CYP2C9, HELQ, PLOD1, VAT1, SCGB3A1, PTGDR2, MXRA8, AKNA, BOK, TMEM41B, PHACTR3, TAAR6, C6orf118, ZNF592, MSS51, PSMG2, PCYT1A, ZSCAN10, PLP2, LRP2BP, KRT36, FHOD3,
MARVELD3, PRDX5, MBD4, REG1B, OGFOD3, VSIG10, TANGO6, ANXA1, EDIL3, PAQR6, SCRN1, RIIAD1, BPNT2, PBK, SLC35E2B, PAQR7, ACTR5, MRGPRX4, DOCK8, FAM184A, LMOD2, VWA5B2, DRAXIN, ENPP2, SCRN2,
ALDH1A2, GMNN, NOG, NANOS3, MYO10, RELB, KCNJ10, PPP2R2C, KIRREL2, KLK6, LGI3, MESD, OR13G1, PHEX, ATP1B3, CAPN5, SLC38A2, ASF1A, ITPKB, ARHGEF15, RTL8C, AGTRAP, AICDA, FAM163A, GIP,
TMC2, ANO10, CST8, LDLRAD3, TCHP, LINGO4, CCDC185, ARL9, TBX2, CHRNA9, SCG2, LIPH, ZNF276, SCAMP1, CFAP263, STAG2, WDFY3, TM2D2, TMX3, PLCL1, ABCA4, SAT1, NRG2, PPIE, FAM3B,
CLDN12, ENPP4, SORBS3, HHATL, OR8I2, ITGB1, SPTSSA, NFATC1, SLC23A3, PPP4R1, STEAP2, DDR1, KLHL31, ACBD3, ZFP69, CYP27A1, TTF2, INPP5A, TESPA1, SLC1A7, CD3D, ZDHHC22, FGF23, MEI4, SLC7A10,
GPR141, LRRC8A, TRIM21, DHDDS, ATP2B3, RTL8B, SLC38A10, ARHGEF40, CHD7, SLC2A1, VAMP5, MAF1, RSPO1, PIP5KL1, DNMT3B, ELOVL4, UBR4, PCOLCE2, RAD51D, SHROOM4, FGF18, BCOR, HCN3, SCNM1, TLR2,
DCK, PARP12, F11, C20orf141, SPATA20, KCTD20, ATP6V0E2, WDR25, GLI1, CIB1, PRSS57, OR10J5, FHIP2A, TMCO1, ADAMTS10, FRS3, METRN, PPM1N, CASP16P, CCR2, MYOM2, ZSWIM9, COA8, ABCC4, DCST1,
FAM209B, CLCA4, PHACTR4, UTS2, TMEM145, LRRC71, RIN2, RGS7, SYNGR4, ACYP2, NLRP12, VARS1, RGS9BP, SBK3, SEMA7A, CD248, PDP2, HBP1, SPAST, RUNDC3B, NOVA1, RNF152, MYO6, RAD9A, KIF13A,
SNX14, CFAP161, JAK3, RBM27, IL4I1, PDE12, ZC3H11D, MAPK12, ABHD10, CPSF2, ADAMDEC1, CCNDBP1, RPS6KB2, LRRC20, DOK7, CITED1, EMC8, SPNS3, OR52L1, PTPN14, COX19, SLC35E4, H1-6, DERL3, TIRAP,
SMARCC2, MEIOB, LHFPL6, SPOCK1, VMP1, FOXJ1, GALNT12, SCRT2, FFAR4, KRT31, NHERF2, REG1A, GK2, FASTKD3, ZNF526, TMEM250, CRYBA2, SYDE1, PAPPA2, MICAL3, SLC39A13, TRAPPC6A, RAB8A, ZNF598, PNP,
HNRNPR, OR10V1, CDR2, RCN3, MSI1, STYXL2, LYZ, TIMP1, ZNF251, TM9SF4, PSEN1, CTRL, KCNH2, ATRX, CAMK2D, CASR, OASL, MICB, TSPAN17, HIP1R, TRIM31, PGCKA1, SUFU, VCPKMT, ITGAL,
HAPLN2, ARRDC2, YTHDC1, ARMCX6, ITM2A, SPSB1, MCMDC2, FKBP9, GALNT13, MOK, GULP1, NTN4, NR1H2, TIMM8A, SPOCK3, PCDHB2, ERICH6B, RBM48, AASS, TCN2, TAPBP, FGF8, TRPV2, FBXO3, SPP1,
PM20D2, PARVB, PIM3, COL11A2, DENND6A, EFHC2, LTC4S, TIGD4, SPAG7, NODAL, MRPS7, ABCD3, PENK, RAB13, PKNOX1, CACNG4, KRTDAP, PACSIN2, TREX2, DNAH7, PLIN4, DAZAP2, PPP1R3F, GFRAL, SMAD7,
DNMBP, TMEM181, MSANTD3, HOXB2, THNSL1, GPR139, SLC25A34, ANKRD34C, ADGRF5, ADAMTS3, MUM1, SCN4B, MAB21L1, ZBTB7B, SIT1, SPIC, ARHGAP36, VWA8, TM7SF2
